GO term: descending aorta development
Species: Mus musculus
Database: Gene Ontology annotations
Description: The progression of the descending aorta over time, from its initial formation to the mature structure. The descending aorta is the portion of the aorta in a two-pass circulatory system from the arch of aorta to the point where it divides into the common iliac arteries. In a two-pass circulatory system blood passes twice through the heart to supply the body once.
Identifier: GO:0035906
Parent terms: is a animal gross anatomical part developmental process; part of aorta development
Aspect: biological process
Evidence codes: IMP mutant phenotype

Genes annotated directly (2):
- Lox (lysyl oxidase): acts upstream of or within, IMP PMID:28550176
- Chrd (chordin): involved in, IMP PMID:17685487
